Organism: Homo sapiens
Source: DisGeNET, all sources
Class: Disease or Syndrome

Score below 0.1, mostly text-mined (17):
- CRP (C-reactive protein)
- F2RL1 (F2R like trypsin receptor 1)
- IL1B (interleukin 1 beta)
- CD14 (CD14 molecule)
- FCGR2B (Fc gamma receptor IIb)
- FGB (fibrinogen beta chain)
- HMGB1 (high mobility group box 1)
- IFNG (interferon gamma)
- IL6 (interleukin 6)
- MBL2 (mannose binding lectin 2)
- HTRA1 (HtrA serine peptidase 1)
- TNFSF11 (TNF superfamily member 11)
- NR1I2 (nuclear receptor subfamily 1 group I member 2)
- CD274 (CD274 molecule)
- SLC52A1 (solute carrier family 52 member 1)
- DEFB103B (defensin beta 103B)
- DEFB103A (defensin beta 103A)

Disease: Periodontal infection
UMLS: C0747479
